Organism: Mus musculus
Source: Gene Ontology annotations
Aspect: molecular function
Evidence codes: IBA biological aspect of ancestor; IDA direct assay; IEA electronic annotation; ISO sequence orthology; ISS sequence or structural similarity

Genes annotated directly (1):
- Cth: enables, IDA PMID:15038791; ISS; IBA; IEA; 1 more

GO term: cystathionine gamma-lyase activity
Catalysis of the reaction: L-cystathionine + H2O = 2-oxobutanoate + L-cysteine + NH4+.
Identifier: GO:0004123
Parent terms: is a carbon-sulfur lyase activity
